Organism: Arabidopsis thaliana
Source: Gene Ontology annotations
Aspect: biological process
Evidence codes: IDA direct assay

Genes annotated directly (1):
- HCS1 (holocarboxylase synthase 1): acts upstream of or within, IDA PMID:9874227

GO term: biotin carboxyl carrier protein biosynthetic process
The chemical reactions and pathways resulting in the formation of the biotin carboxyl carrier protein, a subunit of acetyl-coenzyme A carboxylase.
Identifier: GO:0042966
Synonyms: BCCP biosynthesis; BCCP biosynthetic process; biotin carboxyl carrier protein anabolism; biotin carboxyl carrier protein biosynthesis; biotin carboxyl carrier protein formation; biotin carboxyl carrier protein synthesis
Parent terms: is a macromolecule biosynthetic process
